# positive regulation of substrate-dependent cell migration, cell attachment to substrate

Organism: Canis lupus familiaris
Source: Gene Ontology annotations
Aspect: biological process
Evidence codes: IEA electronic annotation

Any process that activates or increases the frequency, rate or extent of substrate-dependent cell migration, cell attachment to substrate.

Genes annotated directly (1):
- FN1 (fibronectin 1): involved in, IEA

Identifier: GO:1904237
Synonyms: positive regulation of substrate-bound cell migration, cell attachment to substrate; up regulation of substrate-bound cell migration, cell attachment to substrate; up regulation of substrate-dependent cell migration, cell attachment to substrate; up-regulation of substrate-bound cell migration, cell attachment to substrate; up-regulation of substrate-dependent cell migration, cell attachment to substrate; upregulation of substrate-bound cell migration, cell attachment to substrate
Parent terms: is a positive regulation of cell-substrate adhesion; is a positive regulation of cell migration; is a regulation of substrate-dependent cell migration, cell attachment to substrate
Regulates: positively regulates substrate-dependent cell migration, cell attachment to substrate
